MAP3K1 (mitogen-activated protein kinase kinase kinase 1)
Homo sapiens, KEA3, HIPPIE library

Content: binding partners from HIPPIE

Interacting proteins (240):
BAP1, HADHA, RPL7, MCM2, MAP3K1, UCHL5, BAG2, IRS4, NFATC3, NPLOC4, RAD51AP1, RPS6, IL1R1, UBE2D1, GSK3B, CREB1, RPS14, COPS6, UBE2D3, MAPK8, FAS, STK38, ASCC2, DDB1, RNF114,
RPS27L, KAT5, HBS1L, RPL24, USP28, NUCLEOLIN, SSR4, CCDC6, MAPK8IP3, CCT6A, CARD14, MYC, CCT4, ESR1, NTRK1, UBAP1, NR4A1, CRELD1, PLEKHB2, XPO1, UBQLN1, MAP2K7, FAM184A, TNFRSF10B, RPL10A,
MARS1, EPPK1, STAM, TNIP1, ACTG1, BRCA1, SLC25A5, NOP56, ARRB2, GSTP1, SUMO1, UBE2W, PAK1, KRT36, HSPA9, CCDC69, HNRNPM, MYO1D, STAM2, UBASH3B, RNF141, JUN, SPART, JAK1, ACTN1,
HSPA6, GLUD1, RIPK1, TUBB4A, DCUN1D2, YWHAG, HSP90AA1, ARRB1, SERPINE1, RAF1, MAP2K6, HNRNPK, UFD1, RBCK1, MAP3K7, TUBB8, MYH10, TUBA3C, DNAJB6, UBE2I, TIMM50, NCOR2, NOP2, YWHAQ, DHX9,
APEX2, ARHGAP4, RPS23, VIM, RPS27, FRAT1, CASP7, TCP1, CEP85, CDC37, HIPK2, MAP2K2, HADHB, BAG5, CCT8, FKBP6, UBE2E1, RPL18, ZFAND5, RAD23A, SLC1A5, HIP1, BAALC, MYLK2, RPL35A,
CD74, RHOA, RPL4, DNAJA1, GGA2, UBE2G1, DCUN1D1, DNAJB2, DAPP1, RPS13, LLGL2, CCT3, UBE2V1, FLNA, PRKCD, UBB, IMPACT, MAP2K1, RAB3IL1, MYD88, RCN2, GEMIN4, RPL30, FLNB, PICALM,
FADD, HSP90AB1, RPL37A, SLC25A6, CUEDC1, RAD18, RPS16, NEK10, TUBB6, DYRK1A, EEF1A2, MAP3K11, TOM1L2, DCAF7, ATF2, RELA, LGALS3BP, RARA, GRB2, UBXN7, HSPBP1, NOTCH1, LCP2, CRK, BRAF,
RPS11, UBE2D4, ODF2, RPL14, RPLP2, APPL1, FAF2, BIRC3, MBP, RABEP2, RPS8, ZFAND3, TNFRSF10A, CDC42, AXIN1, DTX1, ALK, RPL3, MAPK3, TRIM5, UBE2K, TOM1, CRTC1, RPL35, NFKB1,
HSPH1, SNRPF, TANK, MAP2K4, CHRM5, ATXN3, DVL2, TP53, GRIPAP1, UBE2L6, RPS4X, CRKL, TRAF2, MAPK9, TUBB2B, CCT5, UBE2D2, RPL10, EPN1, HGS, RPL13, FKBP5, TAB1, SP1, MAPK1,
USP9X, PSMD4, HSPA5, IRAK1, AIFM1, IKBKB, TRAF3, RUVBL2, NFKBIA, TUBA1A, HSPA8, EPHA1, UBAC1, CAD, CHUK
